Organism: Mus musculus
Source: MSigDB 2026.2.Mm, Mammalian Phenotype Ontology

Members (5):
Sgcb, Plin1, Inhba, Tmem182, Mstn

Gene list: MP_INCREASED_GASTROCNEMIUS_WEIGHT
increase in the weight of the two-headed large muscle of the posterior portion of the lower hindleg, the most superficial of the calf muscles
Exact source: MP:0009421
